microRNA set: inorganic phosphate transmembrane transporter activity (GO:0005315)
Species: Rattus norvegicus
Database: miEAA, GO Annotations indirect mature

microRNAs (2):
rno-miR-327, rno-miR-7a-5p
